# Congenital Omphalocele

Organism: Homo sapiens
Source: Harmonizome dataset DisGeNET Gene-Disease Associations
Set type: disease
Association: gene-disease associations curated from genetic association studies
Measurement: genetic association by data aggregation from genome-wide association and other genetic association studies

Genes (81):
ACTG2, ADNP, AFP, BHLHA9, BHMT, CCL21, CD320, CD96, CDKN1C, CEP120, CHD7, CHRNA7, CHUK, COL11A1, COL11A2, DACT1, DYNC2H1, DYNC2I1, DYNC2I2, EPHB2, EYA1, EYA2, FGFR1, FLNA, FLNB,
FRAS1, FREM1, FREM2, GDF11, GJB2, GPC3, GPC4, GRIP1, GYPA, GYPB, GYPE, HIC1, HOXD13, HYLS1, IFT80, IFT81, IGF2, ISL1, KCNQ1, LBR, LMOD1, LRP1, LRP2, MAPK1, MASP1,
MBTPS2, MKS1, MMP14, MMP2, MTHFR, MYH11, MYLK, NEK9, NFIX, NXN, PAFAH1B1, PCSK5, PIGN, PITX2, PLOD1, PORCN, RAB23, SDS, SEMA3E, SLC19A1, SPECC1L, TCN2, TGM1, THRA, TP63,
TSHB, TTC7A, TWIST2, WDR20, WDR35, YWHAE

Link: https://www.disgenet.org/browser/0/1/0/C0795690
